Organism: Saccharomyces cerevisiae S288C
Source: Gene Ontology annotations
Aspect: biological process
Evidence codes: IDA direct assay

Genes annotated directly (5):
- SAR1 (Arf family GTPase SAR1): involved in, IDA PMID:1649197
- SEC13 (GTPase-activating protein SEC13): involved in, IDA PMID:1649197
- SEC23 (GTPase-activating protein SEC23): involved in, IDA PMID:1649197
- SEC24 (COPII subunit SEC24): involved in, IDA PMID:1649197
- SEC31 (Sec31p): involved in, IDA PMID:1649197

Complexes and other annotated entities (1):
- COPII vesicle coat complex: involved in, IDA PMID:1649197

GO term: positive regulation of ER to Golgi vesicle-mediated transport
Any process that activates or increases the frequency, rate or extent of ER to Golgi vesicle-mediated transport.
Identifier: GO:1902953
Synonyms: positive regulation of endoplasmic reticulum to Golgi transport; positive regulation of endoplasmic reticulum to Golgi vesicle-mediated transport; positive regulation of ER to Golgi transport; positive regulation of rough endoplasmic reticulum to cis-Golgi transport; positive regulation of rough endoplasmic reticulum to cis-Golgi vesicle-mediated transport; positive regulation of rough ER to cis-Golgi transport
Parent terms: is a positive regulation of intracellular transport; is a regulation of ER to Golgi vesicle-mediated transport
Regulates: positively regulates endoplasmic reticulum to Golgi vesicle-mediated transport
